Organism: Homo sapiens
Source: Probes & Drugs

Targets (20):
- GABRD (gamma-aminobutyric acid type A receptor subunit delta): positive allosteric modulator; drug target
- GABRA2 (gamma-aminobutyric acid type A receptor subunit alpha2): positive allosteric modulator; drug target
- GABRG2 (gamma-aminobutyric acid type A receptor subunit gamma2): positive allosteric modulator; drug target
- GABRQ (gamma-aminobutyric acid type A receptor subunit theta): positive allosteric modulator; drug target
- GABRB2 (gamma-aminobutyric acid type A receptor subunit beta2): positive allosteric modulator; drug target
- GABRE (gamma-aminobutyric acid type A receptor subunit epsilon): positive allosteric modulator; drug target
- GABRG1 (gamma-aminobutyric acid type A receptor subunit gamma1): positive allosteric modulator; drug target
- GABRP (gamma-aminobutyric acid type A receptor subunit pi): positive allosteric modulator; drug target
- GABRG3 (gamma-aminobutyric acid type A receptor subunit gamma3): positive allosteric modulator; drug target
- CHRNA7 (cholinergic receptor nicotinic alpha 7 subunit): antagonist
- GRIA2 (glutamate ionotropic receptor AMPA type subunit 2): antagonist
- GABRB3 (gamma-aminobutyric acid type A receptor subunit beta3): positive allosteric modulator; drug target
- GABRA3 (gamma-aminobutyric acid type A receptor subunit alpha3): positive allosteric modulator; drug target
- GABRB1 (gamma-aminobutyric acid type A receptor subunit beta1): positive allosteric modulator; drug target
- GABRA4 (gamma-aminobutyric acid type A receptor subunit alpha4): positive allosteric modulator; drug target
- GRIK2 (glutamate ionotropic receptor kainate type subunit 2): antagonist
- GABRA1 (gamma-aminobutyric acid type A receptor subunit alpha1): positive allosteric modulator; drug target
- GABRA5 (gamma-aminobutyric acid type A receptor subunit alpha5): positive allosteric modulator; drug target
- GABRA6 (gamma-aminobutyric acid type A receptor subunit alpha6): positive allosteric modulator; drug target
- CHRNA4 (cholinergic receptor nicotinic alpha 4 subunit): antagonist

Compound: BUTALBITAL
